Organism: Homo sapiens
Source: Enrichr library Rummagene signatures
Set type: gene sets mined from supplementary tables of open-access papers
Resource: https://rummagene.com/

Labelled down (27):
MAOB, PGLYRP1, SACK1A, OCLN, IFT52, RIOK3, XK, DPCD, CRAT, CRB1, ITLN1, SLC2A5, SLC14A1, ANKRD34B, CYBRD1, CTSB, OSBP2, KRT1, MPO, ANXA3, ITLN2, PNMA2, ZNF608, AMFR, DACH2,
TMEM158, ABCA13

Gene set: PMC9613661-41598 2022 Article 22252.nxml--Down-regulate Genes
Study: PMC9613661
